Phenotype: Hypochromia
Species: Homo sapiens
Database: Human Phenotype Ontology gene annotations
Description: A qualitative impression that red blood cells have less color than normal when examined under a microscope, usually related to a reduced amount of hemoglobin in the red blood cells.
Identifier: HP:0032231
Parent terms: is a Anemia

Genes with this phenotype in their diseases (14):
- PIEZO1 (piezo type mechanosensitive ion channel component 1 (Er blood group)): Dehydrated hereditary stomatocytosis (ORPHA:3202, frequent)
- RHCE (Rh blood group CcEe antigens): Rh deficiency syndrome (ORPHA:71275, frequent)
- SLC11A2 (solute carrier family 11 member 2): microcytic anemia with liver iron overload (OMIM:206100, 1/1)
- RHAG (Rh associated glycoprotein): Rh deficiency syndrome (ORPHA:71275, frequent)
- KCNN4 (potassium calcium-activated channel subfamily N member 4): Dehydrated hereditary stomatocytosis (ORPHA:3202, frequent)
- KLF1 (KLF transcription factor 1): (OMIM:613566, 1/1)
- STEAP3 (STEAP3 metalloreductase): severe congenital hypochromic anemia with ringed sideroblasts (OMIM:615234, 3/3)
- TRNT1 (tRNA nucleotidyl transferase 1): retinitis pigmentosa and erythrocytic microcytosis (OMIM:616959, 1/3)
- SLC25A38 (solute carrier family 25 member 38): sideroblastic anemia 2 (OMIM:205950)
- RHD (Rh blood group D antigen): Rh deficiency syndrome (ORPHA:71275, frequent)
- HBB (hemoglobin subunit beta): Hemoglobin E disease (ORPHA:2133, very frequent)
- SLC4A1 (solute carrier family 4 member 1 (Diego blood group)): Dehydrated hereditary stomatocytosis (ORPHA:3202, frequent)
- GLRX5 (glutaredoxin 5): sideroblastic anemia 3 (OMIM:616860)
- UMPS (uridine monophosphate synthetase): orotic aciduria (OMIM:258900)
